pH-gated monoatomic ion channel activity
Xenopus laevis, Gene Ontology annotations

Enables the transmembrane transfer of an inorganic ion by a channel that opens in response to a change in proton concentration (pH).

Identifier: GO:0160128
Synonyms: proton-gated ion channel activity
Parent terms: is a ligand-gated monoatomic ion channel activity
Child terms with annotated genes: pH-gated chloride channel activity (1)
Aspect: molecular function
Evidence codes: IEA electronic annotation

Genes annotated directly (2):
- asic1.L (acid sensing ion channel subunit 1 L homeolog): enables, IEA
- asic1.S (acid sensing ion channel subunit 1 S homeolog): enables, IEA

Further genes annotated to more specific terms (1):
pacc1.L
